# TMEM63C

Organism: Homo sapiens
Source: miEAA, miRTarBase mature

microRNAs (41):
hsa-miR-1225-3p, hsa-miR-1233-3p, hsa-miR-1236-5p, hsa-miR-1245a, hsa-miR-125a-5p, hsa-miR-125b-5p, hsa-miR-1273h-5p, hsa-miR-149-3p, hsa-miR-185-3p, hsa-miR-30b-3p, hsa-miR-3192-5p, hsa-miR-3689a-3p, hsa-miR-3689b-3p, hsa-miR-3689c, hsa-miR-4319, hsa-miR-4492, hsa-miR-4498, hsa-miR-4505, hsa-miR-4508, hsa-miR-4728-5p, hsa-miR-4739, hsa-miR-4765, hsa-miR-5001-5p, hsa-miR-5787, hsa-miR-579-3p,
hsa-miR-6081, hsa-miR-664b-3p, hsa-miR-6779-3p, hsa-miR-6779-5p, hsa-miR-6780a-5p, hsa-miR-6781-5p, hsa-miR-6784-5p, hsa-miR-6785-5p, hsa-miR-6799-5p, hsa-miR-6877-5p, hsa-miR-6883-5p, hsa-miR-7106-5p, hsa-miR-762, hsa-miR-765, hsa-miR-7976, hsa-miR-8079
